Organism: Homo sapiens
Source: Enrichr library Rare Diseases AutoRIF Gene Lists
Set type: genes associated with a disease
Resource: https://amp.pharm.mssm.edu/geneshot/

Genes (34):
- APC (APC regulator of Wnt signaling pathway)
- ARC (activity regulated cytoskeleton associated protein)
- BCAR1 (BCAR1 scaffold protein, Cas family member)
- C3 (complement C3)
- COL5A1 (collagen type V alpha 1 chain)
- CRK (CRK proto-oncogene, adaptor protein)
- EBP (EBP cholestenol delta-isomerase)
- FGFR2 (fibroblast growth factor receptor 2)
- FRY (FRY microtubule binding protein)
- GAA (alpha glucosidase)
- GEM (GTP binding protein overexpressed in skeletal muscle)
- HCCS (holocytochrome c synthase)
- HHAT (hedgehog acyltransferase)
- KRT14 (keratin 14)
- LAT (linker for activation of T cells)
- MID1 (midline 1)
- ORM1 (orosomucoid 1)
- OTC (ornithine transcarbamylase)
- PALM (paralemmin)
- PORCN (porcupine O-acyltransferase)
- POSTN (periostin)
- PRX (periaxin)
- PTCH1 (patched 1)
- PTER (phosphotriesterase related)
- PTK2 (protein tyrosine kinase 2)
- SCD (stearoyl-CoA desaturase)
- SRC (SRC proto-oncogene, non-receptor tyrosine kinase)
- TWIST1 (twist family bHLH transcription factor 1)
- TWIST2 (twist family bHLH transcription factor 2)
- WLS (Wnt ligand secretion mediator)
- WNT1 (Wnt family member 1)
- WNT3 (Wnt family member 3)
- WNT3A (Wnt family member 3A)
- WNT5A (Wnt family member 5A)

Set: Focal dermal hypoplasia
